Organism: Homo sapiens
Source: TFLink, small- and large-scale evidence (part 4 of 4)

Targets, continued:
C2CD2, CXXC1, MMD, RPP21, PAICS, CHRNE, NELFCD, PTPRCAP, RIN1, FOXD1, CHFR, WASF3, OSCAR, TANK, LAMB3, NFXL1, VPS4B, ZNF345, EFHD1, SINHCAF, TP53INP2, EPHX1, C5AR1, PRDM16, FTH1,
CTSS, THBS1, NUDT19, FARP1, SNTB1, RHBDF2, TRPV6, LY96, TP53I13, GATA4, ZNF84, ZNRF2, RPUSD4, FKTN, CPB2, ATPAF2, TCERG1, AMZ1, TGOLN2, CCL15, KCNB1, MST1, NID1, CPS1, VPS29,
ZNF763, MYOZ3, B4GALNT1, MNMIP1, TTYH1, NMT2, SNAP23, LY6G5C, GADD45G, CD72, HOXC10, OPN5, MRPL50, ERGIC3, LIMK2, CFAP126, ZNG1C, VAMP2, KCNJ6, PTPN4, UTP14A, DHX8, KATNAL2, IL12A, DALRD3,
ASIC2, LARP1, ZNF432, MED9, KATNIP, TMEM254, EAF2, INTS6, SLC38A4, CDC16, C1QTNF6, RBM39, CDH11, KSR2, OGFRL1, ST13, EP400, ENKUR, PAFAH1B1, ADCY10, CFAP206, SH3D19, PDHA1, RBM25, ZNF875,
TSLIG3B, NEUROD1, ZNF333, RILPL2, ELOVL2, MAN1A2, XPO5, IL5, TMEM101, SNX17, ATF7-NPFF, CDH26, H2BC26, RPP14, TMEM178B, SLC24A2, HTR5A, SLC39A3, RPA3, AMPD2, NKPD1, HOXB2, ABHD2, CBX3, APOA1,
ZBTB44, POLR2K, TTC31, KMO, CANT1, ARHGAP11B, EIF2B4, IL1R1, ATAD3A, SPAG8, KCTD12, BZW1, INHBC, PTPRM, CIMIP2C, ERCC3, TGFB1I1, CEP162, FZD4, HPCA, MEF2D, KXD1, SNX3, PIP5K1B, PPID,
POLR1B, AEBP2, FRS3, ALAD, LMBR1, DHRS7, KCNG3, SUB1, IPPK, C9orf85, PRLHR, GALNT2, HMGCLL1, MPPE1, CEMIP2, AGRN, GLO1, STAT4, RFT1, TRIM37, PMM1, RPL7L1, DUSP16, DYNLRB2, ZCCHC14,
TAFAZZIN, TCF7L2, WHR1, MARS1, ALKBH5, COX10, ZNF225, ZNF599, RNPC3, ZNF420, ZDHHC17, INO80B-WBP1, TMEM115, NIFK, PLBD2, MORF4L2, BLVRA, ZNF443, ZNG1E, DGKQ, ZNF277, PIP4P2, KCNQ3, FAM228A, CDH23,
PPFIA4, CCDC62, AUP1, MT-CO2, MGAT2, SIVA1, ASB6, AGPS, SLC22A4, ACBD3, NOS2, DNAAF5, FUT4, CBR1, MRPS24, EEF1D, DAO, EXOSC3, S100A2, PJA1, RASGRF1, LMO7DN, CNTROB, PANX2, STK17B,
EIF5A2, PDE5A, SPHK2, TP53, SLC38A6, UBXN2B, TRMT13, IL4R, RPS19BP1, GCC2, EDAR, YAE1, MAPK1IP1L, PDLIM5, TMEM18, KIAA0930, SULT1C2, DCUN1D1, SEMA3D, MCUB, CHD4, NRP2, SPEN, KLHL10, NEK2,
TGM5, PKLR, UBXN6, RAB14, RNF122, INSM2, CRABP2, PTPN21, TMEM230, XRCC4, SYNE2, ZNF609, KAZALD1, CAPG, ART4, WNK1, KIAA0319, TEX22, RIGI, BICDL1, SGCA, VARS1, RORC, DGAT2, SLC1A7,
LDHB, MORC2, USP20, MAGOHB, BMPR1A, IWS1, IK, DNAAF3, FGFR4, RPS10-NUDT3, ASB13, USP11, ZMIZ1, VAMP8, BATF, ZNF621, SCNN1A, UBE2Q1, SCG5, EMP1, USB1, EDIL3, MCC, TERF1, PKDCC,
LGALS3, VLDLR, CAPN10, MAP3K7, C21orf58, CPA4, AP5M1, TAGLN, FHIP1A, CFAP57, CYP2W1, ABCC3, RPS6KA1, UBC, GDPD1, C16orf46, FAM149B1, TUBB3, KCNK12, PSME3IP1, VSIG2, PRKAA1, TLK2, PICK1, ARL4D,
POLR2G, SMIM20, MEI1, TUBA1C, LRRIQ3, U2SURP, CCNG1, SPINT2, GPSM3, ZNF83, MAP3K12, ARHGAP28, MLXIPL, ACBD4, DDR1, DPF1, CARHSP1, FGF11, PLPP6, KMT5A, EHBP1L1, NUP133, TMX3, MKRN1, TBC1D20,
SPIRE2, RHOF, MRTFA, INO80E, NOC4L, TXNDC15, DCAF6, DBX2, RARG, GNPTAB, CTNS, TMA16, CSMD1, PSTK, TENM3, ERO1A, DUT, PRCC, GPSM2, CEP170B, POLA2, F7, TOR1AIP2, PGGT1B, DCLRE1B,
POLG, INO80D, CDC34, FBN2, TMEM14C, TMEM98, SHARPIN, TMEM259, ABCB6, RBCK1, BBOX1, PIH1D1, SIX4, CUL1, DDX18, ZNF207, RAB40C, EIF2A, CRYL1, TRIP11, GRHPR, C2CD4A, SLC14A1, NCOA7, DNAJC18,
MARVELD3, TMEM131, SLC25A53, CNN2, RSBN1, CDK9, DENND4C, POGZ, DAGLA, RUNX3, UFM1, TMTC1, CERS5, POLR2B, SLC25A34, SLC71A1, UMAD1, KCNJ10, WSB2, GNL2, SH3BP5, NUP43, KRCC1, HEXA, ATP4A,
ZZZ3, ICMT, SOWAHC, DUSP18, RPL29, TXLNA, FGF13, AHSA1, MLLT10, ADAM11, LTBP2, THAP12, ENTR1, CREM, TLE3, RASSF3, SLC4A3, C2orf72, TMED5, SMIM29, VXN, KIF13B, COL5A1, H1-4, ADAM9,
ZNF217, STEAP2, TRA2A, PXDC1, CFAP184, PBX2, CPT1B, C19orf53, MRPS34, ENPP3, PPM1J, TYW1, MATK, PKIB, ADCK1, PITPNC1, PCDHGC5, F8, SHCBP1, VDAC1, ARHGAP23, PIWIL2, LEMD3, CWC15, MAMSTR,
PANX1, CTU2, TTC9C, LRPAP1, PTMS, ZFAND4, SMAD7, CNEP1R1, YES1, RCL1, XYLB, MAPK8IP2, ZNF552, SUDS3, SAMD14, ELL2, HSPA4, FRRS1, PTGR1, CXCL14, HK1, AGO2, OPLAH, PTPDC1, ADGRG7,
CLUH, FHL3, DIMT1, NHSL3, NDUFB7, MAN2A2, TP53TG5, NXT1, MASP2, XRCC5, SUN2, ARL8B, RESP18, DAB1, TNFRSF9, LIG1, KLC3, SDF2, ACOT11, KLKB1, COL2A1, SENP5, UTP6, RPS6KC1, MIIP,
PTCD2, TLX2, CCDC127, JUND, SLC11A1, ROMO1, KMT5B, CDC45, RUFY3, ZNF678, APIP, SH3KBP1, USP54, BRF1, PSD3, HADHB, ZNF304, ZNF512B, HTRA1, CNTN4, ETFRF1, C2orf92, MACROH2A1, CCN2, FKBP1A,
VPS54, ZNF17, UEVLD, ACTR8, ERI1, FYRD1, YIPF2, CYRIA, ABCA3, NUP42, C1orf53, RPTOR, CAPRIN2, GRIFIN, RIOX1, CNTRL, HES5, ITPKA, CDYL2, RBSN, LMNTD2, CALCRL, THSD4, GLI4, AKAP1,
MIDEAS, TMTC2, TYW5, GRAMD1C, DMTN, BRF2, MARK1, FAHD2A, EFEMP2, ANGPTL2, RICTOR, PUM1, IKZF2, METTL4, EMP2, SLC35A3, GOSR2, RPL3, TENT4A, UBE2D2, CES3, NBPF11, NHERF2, LIN28B, DYNLT2B,
SRCAP, GRIN2C, FDX2, RUSC2, MSANTD3, ATF7IP, SDR42E2, TOP3B, OSER1, CETN2, KRT15, LEFTY1, KCNH1, CST5, PTPN12, DLAT, TAF4, COMMD8, SRSF11, KIF5B, MAP4K2, PNPLA6, THAP4, HAGH, IL1RAP,
UBALD2, CETN3, C1QTNF2, SMIM36, SMAD2, CEP112, PLAAT5, MIPOL1, AIMP1, ACAN, ATF1, KPNB1, RIC8B, BTBD7, NEMF, WASF1, ZNF564, FKBP4, ENOSF1, E2F2, ERGIC2, SNAPC2, OFD1, DNAL1, MRPS11,
SLC30A5, MECP2, H2AZ1, ZNF20, FBXL14, QSER1, GABRE, BRWD1, TLCD4-RWDD3, FBXW2, ZNF335, MTOR, B3GAT3, TMEM63A, PIK3R1, CFAP65, MAFB, ZNF600, ZMYM5, RPS18, CHSY1, CACNB4, NFX1, COPS7B, EYA3,
PRH1, ZNF761, KDM5D, PIF1, SMUG1, PTPRK, COX6A1, ZNF253, HABP4, ZNF525, MPHOSPH10, ZNF768, PRELID2, LSM14B, RPS10, RPL26, TRPM7, ADPRM, CAMTA2, ZNF69, EIF3I, POLE2, DMKN, MANBAL, MEPCE,
NAV2, ZNF572, CACNB1, FNDC3B, RUNX1T1, C17orf113, ZRANB3, DTWD2, HCCS, SH2D5, RPS11, PRPF19, RNF139, SERPINA11, CFAP161, ATOX1, GLTPD2, GGA2, WDCP, RRAD, AFF1, SLC35B1, IFT38, MCIDAS, ERAP1,
SAMD3, GZF1, TOP2B, USP22, SGO1, CCNC, CCND2, ID3, ZFP2, HYCC2, PTBP1, OGDHL, PRRC1, SMPDL3A, LRPPRC, FSHB, NT5C2, SEC23B, ADGRL1, LYL1, LRRC37B, TRIP10, FBXO4, RAB3IL1, TCAF2C,
TRPV3, RIMKLB, PCSK1, PTPN11, PYY, ATOSA, MKRN2, ABCA5, UQCR10, LYSMD1, PDZD8, RPA2, STAU2, PGD, DAPK2, ARID3C, TRAF3, MDM4, TSHZ3, PTHLH, LIMA1, GCN1, FSCN1, TBX2, NDUFAF7,
XPO4, GPS1, COQ7, SAMTOR, KCTD18, GLIS3, SEC62, CSE1L, PPEF1, SNRPB2, ELOVL7, WASHC3, SERPINE1, AP1M1, ENTPD6, ADGRF2P, CENPL, ZNF385D, TTC23L, ATAD1, SLC37A3, TCF3, EIF1B, SNX7, DIS3L,
CSF1R, RBMS1, CC2D1A, CLDN12, DNTTIP2, CFAP43, SIRAL1, BLVRB, PELO, OTUD4, EAPP, MRPL22, SLC25A19, LRRC4, NKX3-1, BICRAL, CEBPZ, ISYNA1, RAP1GDS1, GNPDA2, COA5, ELP5, HYCC1, PPP6C, TBC1D2B,
RPS8, PEX39, ZNRF3, POLR2L, ZNF284, CD59, CUEDC1, ANKRD24, NR2F1, PHB1, FBXO15, ZNF664, SBNO1, GALNT13, RPS14, ALKBH7, TARDBP, BAZ1A, MICAL1, NDRG1, F3, MAP2K4, RPL14, SLC9A7, BAIAP2,
PRDX3, CCDC3, C1QL2, TTLL8, CES1, ACACA, CACNG2, POLRMT, YIF1B, THNSL2, PRSS35, WDR47, RASL10B, CHIT1, PRMT7, SCGB3A2, SCARF2, NIM1K, CMTM4, RUSF1, DHX32, TM7SF2, NT5C3A, COG6, ITK,
VASP, BNIP1, RARS1, NHLRC3, HOXC6, SLC2A11, LPCAT3, CFAP92, DNAJA1, TMIGD3, FAM222B, NSDHL, ATP6V1C1, ABCD4, IFNLR1, SRSF8, DIO1, TCEA1, FAM178B, CENPBD1P, GSX1, HBS1L, CCNK, AP2B1, PMP22,
ERI2, RNF128, PLA2G4C, LRRC32, TRIP12, SETD1A, CEP192, SPATS2L, NAA35, ID2, GTF2F1, ESRP2, HMGN2, CCDC110, PPIL4, UBE2G1, TACC2, C12orf76, KIAA2013, ADAMTS14, CIAO2B, EVL, PHRF1, DZIP3, ICAM1,
TMEM9, XYLT2, FOXP4, ARL14EP, H1-10, KIF16B, AMFR, BAZ2B, TXNRD1, MCAT, WASL, EVA1C, XBP1, NUFIP2, RAB11FIP4, CLK3, APC, SLC7A5, EFNA4, DOCK6, ATM, RSF1, SLC25A38, STIMATE-MUSTN1, EPHA2,
BLTP3B, B2M, ZDHHC4, CDKL1, MTSS2, BLM, TSNAX-DISC1, HSD17B7, RETREG1, NOLC1, GEMIN7, GSDMD, ZNF486, TEF, KCP, PCNA, RRP1B, SPIDR, GCHFR, CNBP, CELF1, CTH, NME9, PUSL1, LMCD1,
TFG, IFT54, MOSPD3, ACTB, DLGAP1, STAG1, UBE3D, SLC61A1, NEUROD4, PPTC7, DHX36, DIABLO, TOMM6, SCAMP5, TPCN1, EIF3J, G3BP1, SALL4, NCAPH2, KRT23, STXBP5L, GSDMB, APBB1, KBTBD6, PTAR1,
THOC7, RAB40B, PPHLN1, PPP2R3C, PYCARD, ADGRB2, WDR36, CUL3, CCDC61, TMEM87B, DLG1, KRAS, CDCA4, ING3, COG4, CCDC59, DPYSL2, UQCC3, UTP25, ERV3-1, PDZD9, AKAP8L, PLA2G4B, DENND5A, KIAA1143,
GJD4, EVPL, NFS1, SOX13, PAN3, NRG3, SHC3, CDC26, TOR1AIP1, TNC, RSAD2, KHDC4, FBXO21, PRKAR2A, TOX4, FCHSD1, TSR2, KIF19, NEK3, PHGDH, PSMG3, CHRNB1, S1PR4, ATP9B, RAN,
ANKRD36, CCDC170, MAPK11, MYH7, SLC39A4, MBOAT2, MVB12B, PEX1, S100P, RPUSD3, SYNM, TMEM105, SERAC1, C14orf93, NPHS1, SLC16A6, AKNA, USP36, RHOBTB3, HINT2, CFAP299, FAN1, CCDC125, LONP1, RAD52,
NTAQ1, RGS6, KDELR3, EVI5, ATF5, ZDHHC9, NDUFB3, MGLL, FLYWCH1, RYR1, SMIM15, ZNF823, TSPAN12, TPPP3, KPNA3, TAX1BP1, DCAF17, STEEP1, SLC38A1, USP15, EGLN3, APPL1, HOMER3, NKAIN1, H2AC11,
IRF5, CNTNAP3C, PLA2G15, CIAO3, CHCHD6, KDM1B, ZNF791, CCDC33, TUBA1B, DYNC1LI1, LPGAT1, RPS6KA3, VPS11, GPR35, GTF3A, ZFP69B, TIAL1, SH3BGR, AP5B1, KEAP1, FN3KRP, GRHL1, VSIR, MAN1B1, ATG9A,
S100A4, TFF1, FANCA, AGPAT2, IPO13, NOMO3, SRRM3, MAGED1, HSD17B14, NOB1, GSTZ1, UBN2, FEZ2, EIPR1, RALBP1, BIRC5, VWDE, ESR1, NEK7, SACK1A, LPAR6, USPL1, DDIT4, RNF103, XPO7,
TWNK, CFAP251, STT3B, FAM171A2, ZFP90, CAV1, DNAJA2, ABCC2, ERMAP, LSM10, FAM193B, DRAM2, HMGA1, PLOD3, UBE2D1, SMARCAD1, MT-ND5, EML6, PSMB9, HIF1A, CTTNBP2, CPLX2, DUSP15, EVI5L, HSD17B11,
RDH10, ALPK1, NKAIN2, SYNJ1, PATJ, LRBA, SRSF5, ZSCAN16, EPG5, ANXA2R, HECTD4, NT5M, TENT5C, ABCC12, PREB, BNIP2, MESD, ANAPC16, CHD7, PLRG1, LRR1, SOBP, NABP1, OSBPL10, NARF,
HSD17B2, BCORL1, MMP2, ILK, BCKDHB, UTRN, PEX5, SIRT1, TBKBP1, HIVEP2, MAD2L1BP, BBS9, CCDC6, NFKBIE, ZNF730, CMTR1, GON7, SHH, LTO1, MACIR, ZNF268, ILF2, MIPEP, TMEM169, KRABD5,
FBXO3, RABL2B, HECTD3, LIPT1, TSLIG3C, ZSCAN9, SLC49A4, CLCN3, PGBD1, IFT22, CCDC8, TOLLIP, IFI44L, EIF2B5, PAM, LARGE1, BABAM2, FMR1, ASF1A, LEPROT, CAMKK2, SUV39H2, NAT9, RGS22, MEA1,
REST, RORA, IRX5, RRM2B, SLU7, HIPK3, UBASH3A, CREB3L1, DDAH2, ZNF165, TRIM7, AP1S1, TNFRSF11A, TMCO1, UCK2, RADIL, NMBR, NIBAN1, RAB3GAP2, KALRN, SPTAN1, POGK, SRSF2, TLL2, PBX1,
SERINC5, FAM81A, MAP3K4, ODAD4, DYNC1H1, POMZP3, PRDM4, EDC4, IFNGR1, SLTM, CMC2, CARMIL1, GXYLT1, FBXW5, REXO1, SOCS3, ARHGEF1, ARMC12, FBXL18, RPUSD2, DHODH, TDRD7, RFX2, DNAH7, MAP4K1,
MYADM, ACVR2A, SYBU, USP42, STYK1, DHX9, SNX5, HEXB, IFNGR2, RPS15A, RLF, ALG1L1P, DERA, RABAC1, BANF1, POLR3B, ZBTB14, SACK1H, KCTD10, THTPA, AQR, BMAL2, MTNAP1, LAMTOR4, SNCAIP,
WFIKKN1, ALDH6A1, GLRX2, ZNF521, SSX2IP, RCAN1, ZCCHC17, CPPED1, XPR1, ACTN1, S1PR1, ENHO, MED18, TTC21A, GPD2, CCSAP, EIF5B, SLC38A12, DNAJC17, F10, RFC1, ZNF221, STRBP, GPX1, REXO2,
PRRT1B, KIF2A, EPB41L4B, SLC10A7, ZC3H12A, UBA5, TMEM97, CHST9, CCDC187, TAF13, C3orf49, CFAP68, SLBP, IPO7, PARD6A, ZNF561, FOXA2, GTF2I, RHEB, MBTD1, CWF19L1, SEC22C, PSMF1, ANKRD18A, MRPL40,
CHERP, CORO1C, SCARA3, TCTN3, HOXA9, TRIM29, ZSCAN25, DSC3, ANO3, ZKSCAN8, UGT2B4, POTEF, CD58, MTMR9, SELENOT, ARID3A, LRRC8D, TXNDC12, MARCKSL1, TBC1D4, PLCB4, CPEB4, OCIAD2, ERF, RPL18A,
ZNF789, TNNT1, IRF3, STRN3, KCTD21, TRPV2, ZNF675, SLC38A11, TFDP1, AFG1L, CSHL1, TFCP2, HSF2BP, RTKN, ACYP2, RGS3, SPMIP8, NCKAP1, FCSK, ACAD9, POLI, MSRB3, NKIRAS2, VPS45, ERRFI1,
TSC22D1, MCCC1, NKX3-2, MATCAP2, CLEC16A, ABHD18, IQCN, CHMP2B, CFAP36, CYREN, TGM2, KCTD14, TMX2, PRKCE, TRIM44, C2CD5, CLDN16, BEAN1, CCDC15, SAMD13, VSTM2A, PSMC3, MRPS17, CTHRC1, PANK2,
TMEM256, R3HDM2, PTGER2, VEZF1, B4GALNT4, DYRK1A, TTN, RPS6KA5, EIF4ENIF1, NCR3LG1, CELF3, POU2AF3, TUBGCP3, RPL18, CRLS1, TTC6, BRAT1, SIRT3, ZFPL1, ATP5ME, CCDC85A, PIGO, ACAT1, ZNF714, CSF3,
FHOD3, VEGFA, KCNK13, TUBD1, SPSB1, SIT1, WTAP, CCNY, SLC44A4, ZNF316, GRM8, TNNT2, ADPGK, NEURL4, CD37, EIF2AK1, SLC22A17, ZNF700, MOV10L1, ADCYAP1R1, USP43, SYTL1, SKI, LFNG, DENND4B,
BLOC1S4, PPP1R16A, RPL39, ZBTB16, TMED6, NLRX1, DPAGT1, BAP18, COL27A1, ZFP37, PSD, SNX10, PELP1, ADGRL3, NUP85, TMC5, KCNV1, OSCP1, ZNF175, KREMEN1, SEPHS2, HROB, UPF2, COPS5, ADPRHL1,
ARL6IP6, SBF1, DACH1, BEST3, RGS9, PIK3IP1, ATP5F1E, MYO16, RNASE2, ZHX2, VARS2, ZCCHC8, IL7R, SLC25A23, FIBP, COLGALT2, NUDT5, CFAP300, SERP1, PTPRA, PCDH15, BPNT1, TEFM, RPL10, MSMP,
LPIN1, ZMPSTE24, GLMP, SERPINF2, IQCK, ELL, GYG2, GPR137C, ZNF319, EFCAB11, CRIP3, KCNH3, NAP1L1, SIMC1, TDP2, MIR9-1HG, TFEB, SCAI, FBXO16, LYST, R3HDM4, MFAP3, HNRNPH2, ABTB2, NOX4,
ZNF219, SLC4A2, MIGA1, DNAJC10, PCCB, SLC38A10, DYNLT1, ANKRD20A3P, BHLHE41, MCM5, PAK6, NDOR1, CDH6, COPS8, DCTN5, ATG5, NACA, TMEM62, TSLIG3A, PRMT2IP, RAB31, FAHD1, ZFYVE19, COX19, ZNF816,
BACE2, PAAT, STAM2, CTXND1, XRCC1, UPK3BL1, LAMC2, PPCS, FXYD7, TRIM16, CD2BP2, PTEN, SHC1, ERO1B, AMBRA1, PLAAT1, TPBG, ELL3, KCNK7, PKD2, SPIRE1, IMMP2L, BCAS4, ADGRA1, NAAA,
ATP5MF-PTCD1, MTA1, INO80B, MOAP1, SLC35H1, SLC16A1, SEMA7A, ATAD2B, SFMBT1, DLG4, AKT2, MTF2, UPF3A, SLAIN2, ZFYVE9, CD8A, MIXL1, XPC, CLMN, CYB5R3, ESYT3, AKR7A2, THBS3, MIER3, FGF18,
MADCAM1, SERPINB6, BAZ2A, SH3RF1, APOC2, PC, MSI2, GLB1L3, DCST2, GEMIN6, COX7A2L, INPP4B, MATR3, PARP16, OSBPL9, GRB7, ARK2N, MITD1, SLC16A12, ERLIN1, GABARAPL2, TNFRSF10D, RIMOC1, UPP1, STIM2,
RRS1, PEAK3, LRTOMT, RAP1A, SLC35A4, ATOH1, EIF6, NCBP2, ITGA7, ACADS, CHMP7, BRD10, NUP88, CNKSR2, MAP3K13, FH, IGFL4, NDUFV2, SLC5A6, PSMG4, ARHGAP30, NOXA1, HNRNPLL, TYW1B, MRFAP1L1,
CSNK1A1, METTL21A, ZSCAN12, TLCD5, AFMID, GK, AKAP7, B4GALT6, CYB5R2, SSH2, WDR59, NRG2, BOD1, AP2A2, CLDND2, ZNF235, CSNK1D, ROBO4, TCAF1, NUDCD1, SLC46A1, FBRS, CYB5D2, MYL5, PTH1R,
MKNK2, LSP1, PPT1, CFAP91, ORAI2, KIFAP3, FUNDC2, SDHA, CCDC171, MARCHF4, CUEDC2, PBLD, CCDC102B, VAC14, CCND1, ZWILCH, BRMS1, NFYB, GLRA1, MPV17L2, RAB3B, PLXDC1, OXNAD1, GFPT1, ERMP1,
TMEM37, PDE1B, RANBP17, SLC9B2, PUS1, RAD23A, KLHDC1, CPQ, TAF1B, CEP68, MEN1, MYH9, RPS4Y1, UGGT1, DNM3, HAUS2, RBPJ, GCA, FSD1, PHLDA2, CBX4, MBNL3, SPTLC2, CASTOR3P, CTPS2,
MRPL14, RNF4, TRHDE, IL27, CHST8, DET1, ECD, FAXC, UNC93A, IGDCC3, PIN1, ESPN, HMGXB4, SLC10A3, VWA8, CBS, VPS16, C11orf65, PGM2L1, ANKRD65, NUMB, ARHGEF25, SNX14, CACTIN, MRPL4,
CXCL12, INTS2, TECPR2, RUVBL1, PARP9, GPS2, RBP5, UTP4, WSB1, CMC1, E2F7, ARHGAP31, CXCL2, RUSC1, PSENEN, URB1, ODC1, LOC102724159, ASIC1, QPCTL, MTRF1L, GRHL2, B3GNT5, HOXB5, CCDC116,
CCDC14, MAML1, CAD, MRTFB, SREK1IP1, WDR18, RAB33B, TMEM63B, SLC2A4RG, ZBTB46, SMAD3, RINT1, CHEK1, TSPAN14, ZNF563, ATG3, TRIM11, UBAP2, ZYG11B, LRP6, IBTK, IQSEC1, ABRAXAS2, DNAH9, ZMYM6,
CASS4, CCDC34, HS3ST3A1, ANGPTL8, KAT6B, EMILIN3, NEK4, ZDHHC24, UBL5, TRMU, RGS10, SEC14L1, CLPB, SARM1, AP3S1, KARS1, NSMAF, ORMDL2, ACSF2, RBM47, CNNM3, ADRA2B, CTTN, GIPR, ANKH,
SLC25A47, NUF2, ZNF121, RPS20, ZC3H7B, ANKRD37, PDLIM7, TCHP, WIPF2, CHGB, ORC3, EBF4, ZNF385A, TNK2, ZNF721, RPL37, FAAP20, FGD4, KAT14, SCGN, NLRP12, RRP12, TEN1, CACNB2, APOLD1,
HEATR6, FAM120AOS, EFR3B, FCRLA, YPEL2, NOL4L, STXBP3, SFT2D3, CCDC183, GLI2, KRT8, SLX4, LENG8, ZNF407, IL6R, SEC61A2, NFE2L1, PYURF, RUNDC3A, LAMC1, ANKLE2, PIGX, CDH2, CTNND1, ST18,
GPATCH2L, RAMP1, FGF2, POP4, SLC39A10, GNA11, CENPA, SLC10A4, NRDC, OLA1, ARFGEF3, PLPPR3, KATNBL1, SPRR1B, ATF7IP2, FKBP9, MDM2, JMJD6, NMNAT1, ZNF782, ZNF414, SCAF8, ELP4, KRTCAP3, PANK3,
MEAK7, ARMH1, OXR1, TRIM33, TNPO1, SOCS5, KPNA5, TMEM132B, ALG1, BRD3, MAP3K10, TGM4, A2M, SLC13A5, RABEP1, TMED3, GSTA4, LMNA, RGL3, ZFHX4, ANKRD2, FBXO32, PDIA3, MYDGF, HTR1A,
ZNF224, VWA3B, SLC35E2B, HAS3, LACTBL1, ADAMTS6, TEAD3, ADIPOR2, DDX50, SFI1, CCDC85C, SFXN5, DVL1, ACBD7, DCP2, LRP8, SFRP2, DYRK2, NTN4, PRLR, NPEPPS, ARPP21, DUSP6, CNTLN, FLT1,
SETDB1, AP4M1, NUDT18, PFKFB3, ISY1, CAMP, IQCB1, ZNF512, EOGT, RCAN3, AATF, PPAT, TNFRSF11B, FHIT, CALR, MAGEH1, ZCCHC9, SLC35F3, ITGB2, SPATA20, HOXA1, TSHZ2, LYSMD3, NOTCH1, PLEKHA1,
ZFAND3, TIA1, ACO1, CBFB, KHNYN, SMTN, TNFRSF10C, TMPRSS2, JPH4, WDFY3, PPP2CA, ZNF180, REEP4, TPCN2, OTUD6B, C1orf167, FLYWCH2, ZFX, DCAKD, LYPLA2, FBXO45, SPATA33, TRO, SPRYD3, ANKRD33,
WDR37, ZNF346, PTTG1IP, MAST4, TMC4, DGUOK, RBPMS, QKI, TMED7, CERS4, C9orf40, KDM6B, TRIM3, SLC26A3, METAP1D, ARV1, ITIH5, ABHD13, FAM20A, HELZ2, WAS, SH2D3C, RBM17, KCNIP3, AGA,
TBC1D23, TMEM256-PLSCR3, TRIM40, CHI3L2, SLC2A10, CXorf58, ZFYVE27, MBL2, RPL35A, C11orf71, RHEX, GALNT4, GTPBP1, BCL2L13, BFAR, TEX9, CEP126, GLIPR1L1, CSRNP1, DUSP4, LARP4, NDUFS6, SH2B1, PMPCA, CPSF4L,
DEF8, ENPP7, CDC123, EXD3, ANKRD13A, ARFRP1, SPPL2A, ZBED5, PLK4, ABHD17A, APOL3, TBC1D9B, IFT52, FAM117B, MARCHF5, BUD31, PITHD1, SLC35D2, TM9SF1, TATDN3, EXOSC4, CDC42SE1, PLPP5, FMNL3, ADRM1,
C3orf38, PMAIP1, RAMAC, ESRRA, POLR3H, ANKRD44, YAP1, LYPD1, PRR30, TBK1, ISCA2, CCT8, NUCB2, NOL11, C2CD4B, ARMC8, ATMIN, COQ10A, HM13, DIAPH1, SNX21, SLC35B3, TCF7L1, SERPINE2, PRR5-ARHGAP8,
SP140L, C19orf12, YRDC, ZFYVE28, ZBED4, FKBP3, USP32, DNTTIP1, DROSHA, PDGFB, RNF181, SPTB, VWA5A, FNTA, STIMATE, RASGEF1B, HSBP1L1, AP1AR, NKD1, CSTF2T, ZNF707, ZNF562, PYGO2, CFDP1, SYN1,
PHOSPHO1, CASKIN1, OVGP1, PPP6R3, METTL2A, GSAP, RIMS4, TOMM7, THOC3, MAP3K3, CABLES1, NEO1, SLC12A5, LEMD1, SSR3, DNAJB12, STX18, EXT1, DENND5B, HS3ST3B1, PCDHGB7, BDH2, MBTPS2, TAFA2, DDIT3,
HAT1, RRAS2, SMARCB1, AKR1B1, CABP1, RND1, IGSF9, CHRNA1, PKN2, C1orf174, IER3, CHIC2, TMUB2, IKBKG, ENTPD2, NR4A1, PIGF, VMP1, RXYLT1, ZNF169, PLAGL1, FRG1, MREG, ADGRV1, FN1,
FCHO1, VPS33B, RANGAP1, GLYCTK, RNF34, PRKD2, IGFALS, PLEKHA3, CACNA2D1, TAF1A, AGMAT, INTS12, SPATA7, MIS12, SNRPD2, SEC11C, REXO5, PJA2, ACAD8, RNF214, CD82, MIF, PRICKLE3, NSUN4, SRGAP1,
ZCCHC18, SPINDOC, UBL3, SELENOH, RELCH, TMEM198, WDR27, CDK18, RHOC, GSDME, PRDX4, TFPI, CTSV, ALKBH2, HNMT, TM2D3, PPM1N, MRPL3, TGFBI, MAGEF1, MLLT1, FAM151B, PDF, APLF, ADGRG1,
PLEKHA8, PTP4A2, LEFTY2, TMEM248, CWC22, NCAPG2, MDN1, ARID4B, MROH5, NCOA4, ROBO3, ENTPD4, DNAJB4, RLIM, WNT2B, RGPD8, APC2, CD2AP, PLEKHG5, RAD54L, POLR2E, BMPR2, MAGED2, MRPL53, POPDC1,
HACD3, MAT2A, ANAPC4, DLX2, ULK4, SLC4A1AP, POU5F1B, PLCH1, ZNF628, CATSPERG, FMN2, CPSF1, ZNF320, PHACTR4, BOLA1, SULT1A2, WDR20, PPP6R2, DRC2, ZNF558, PLOD1, MALSU1, ARHGDIA, SLC12A8, POU4F1,
BICRA, DXO, GLCE, CDHR5, HDIP1, ARHGEF10L, ZBTB17, RING1, TMEM150A, CCN5, SEC11A, ARHGAP5, TAF2, CLMB, EPPK1, PTP4A3, TMEM67, TK2, TENT2, MDGA2, EIF4E, QTMAN, UBE2J2, POLM, PGRMC2,
CHLSN, F13A1, FLRT3, BRIP1, TSACC, CCDC192, RWDD3, LUZP2, CDCA8, LIMD1, UQCC6, PDPR, LTBP1, TNIP3, LRIG2, MYCBPAP, HS3ST2, AKAP12, WARS2, RAB18, WDR93, ASB8, ZXDC, H2BC3, TBC1D16,
IER3IP1, NOS1AP, ELP1, RNASET2, ZNF174, DLL4, CHKA, ZNF589, KMT5C, N4BP2L1, TMC8, NUDT2, UBE2F-SCLY, CEP295, ABCF3, ZC3H7A, CEBPD, OCC1, DESI1, ZNF318, FAM228B, CLDN14, SNX12, STK10, FST,
TMEM167A, HIGD1A, GGH, THRAP3, AKT1S1, SERINC2, GPA33, C8orf33, YAF2, KCNF1, JARID2, MYL6B, F5, EVC2, FAAH, STRAP, RHNO1, MEX3D, ZNF92, MYG1, CIDEC, VPS26A, NUDT6, GLUD1, HS1BP3,
LYSET, TTC39C, SPATA13, SDAD1, DIPK2A, TRAV8-6, SUCLG2, FBXW8, CLSTN3, AK7, EMC9, SLC15A4, CD276, ZNF619, NAA38, NDFIP1, GART, USP47, SLC66A1, REX1BD, AAAS, PRAP1, ARID1B, RSPH3, ZNF670,
FAM76A, SLC12A1, RGCC, SNTG2, PLIN4, CLTC, SYS1, FADS2, ZBTB6, CHPF2, IDH1, HYAL2, CEP131, FAM174C, HSCB, TUSC2, RPS19, ZSWIM9, FBXO30, ABCB4, TOMM34, PRSS27, TSPAN8, RPL22L1, KCTD5,
ANKIB1, TRAPPC6B, RNF114, ADAM15, TECR, TBC1D17, PITPNA, ZNF772, INSYN1, ARNT2, NSG2, DNAAF8, RP9, SLC39A9, TSNAXIP1, DSP, HAAO, CLU, PDIA5, BRCA1, ASGR1, PRDM5, DONSON, GGNBP2, CCNDBP1,
PPIP5K2, QDPR, DLG3, VNN3P, PPA2, VSIG10, PNLIPRP2, AP2M1, PLXNA4, SF3A1, NBPF19, EGFLAM, EOLA1, SIGIRR, CAPN5, TMEM126A, TRMT5, RASD1, ZDHHC2, PLCD3, ZNF439, CRTC2, ZNF649, SLC35E4, GPER1,
ENPP1, ABHD5, PDE12, MAG, ITGB1, EPS8, GNPTG, CCT5, HPS1, MBLAC1, KRABD4, USP21, UBE4A, GET1, P2RY8, RMND5B, BMI1, C1orf50, DCHS2, PLXNB3, ACOX3, TMX4, FAM234B, TOMM22, PSD4,
UBE2W, CEBPG, SCRT1, PSMB7, PRR5L, CADM4, MRPL18, PEX19, FAM20B, CHL1, TRAF4, HMGN4, ZC4H2, GCC1, PLCD4, SYN3, WDR83OS, IPMK, ZNF396, NDRG4, EIF3G, NADK2, SGPL1, TRAPPC1, GLT8D1,
FERMT1, DECR1, MAGOH, MRPL47, RHOT1, C1orf52, CYP7A1, DCLRE1C, SEMA4B, HPCAL1, CHMP4C, RGN, CKS2, C8orf82, IGF1R, FOXA1, GRIN1, DOP1A, SMG8, CDK3, PDE4C, WWP1, MT-ATP6, SBF2, ZKSCAN4,
KCNJ3, MT1G, TGIF2-RAB5IF, MOGAT2, ATG12, CNBD2, DOCK4, CENPS, ARMC9, NSUN7, INTS11, HSPB9, EIF4G3, GPHRA, TRAK1, MXD3, SHC2, LRCH4, ABHD17B, PASD1, RNF213, DUS2, CPE, MPC1, RANBP2,
FEV, NFIC, GTF2H2C, SERINC3, ANKAR, ADAMTSL3, SNTG1, PAH, CD7, HNRNPM, LILRA5, THUMPD1, OSTN, DLEU1, DAB2IP, ZDHHC23, CTIF, NTAN1, ONECUT1, IKZF3, SLC67A2, TMCC1, SMARCA2, LAD1, PPP3CA,
INKA2, UFSP1, FAABTP, ENAH, TBC1D22B, PITRM1, CASP2, PAX7, PDCD2, DNASE1L1, VAMP7, PDE6D, TMEM140, VHL, CASD1, MED17, LETM2, FAM47E, GNAI2, TERT, VWC2L, PMS1, KCNIP1, PRPF6, ZNF544,
HEY2, ANKRD36C, CCER1, GALNT8, LYRM7, UCP2, ZFAND2B, SERPINB9, FAM241B, AGXT, DHX37, GALNT11, ZBTB25, SUPT3H, AHCY, SRP9, GPR78, KAAG1, PLEKHG4, BOP1, BSCL2, SLC22A7, PLK3, WDR45, TOM1L1,
TP53BP1, SLC25A3, B3GNT8, BLOC1S1, VPS35L, TMEM266, SPG21, TRAV13-1, ZNF195, AP4B1, CALCOCO2, SUPT20H, CLTA, INAVA, EXO5, ZNF280B, PMPCB, IGFBPL1, MAP2K6, BCAM, UFD1, SIX2, HIBCH, C9orf43, OPA1,
DELEC1, NFYA, GREB1L, CEP135, MCRIP1, RPLP0, BLTP2, ZNF708, TAS2R14, GALNT9, ERMN, MXD1, CFAP210, SDC2, ARHGAP24, HSF1, TULP4, PPP1R16B, ARHGAP42, MALT1, PSMD14, FBXL5, PROSER2, HNRNPF, NACC2,
MYO18B, SGCE, EGR4, GMNC, EEF2, ZNF250, CCKBR, NDUFC2-KCTD14, LANCL2, PHF20L1, ATPAF1, PECR, CDS1, CTSD, RANBP9, USHBP1, RIOK1, ZNF251, CD151, CYP39A1, PRPH, EPHB1, L3MBTL1, SPIN2B, CDC25B,
MSMO1, GALK2, SCLY, TCEAL9, SSH3, CARINH, SOX14, KLHL28, CHD1, ATP6AP2, LIMD2, MTERF1, ZNF337, SPSB4, AGAP3, C9, CAMLG, LINS1, ATP6V1B2, ZIM2, PLEKHH1, ZNF800, CHST11, TEPSIN, NHEJ1,
PPARA, CALM1, PURA, APMAP, INPP4A, NKX2-1, SLC2A14, EEF1E1, RHOG, ARF4, SNAP47, KDELR2, TLDC2, LHX1, RPRD2, SBNO2, STX6, HIKESHI, NDUFB6, PCDHGC3, PLXNA3, NUDCD3, NPTX2, RCN1, IL23A,
CEP128, TAFA4, CADPS2, IP6K2, ANXA11, PRKAG2, STIP1, ATP6V0A1, GLI3, ADCY1, WNT11, INPP5E, DHRS13, LRP5L, WDR90, ZSWIM8, RMDN2, XPNPEP1, HSF4, TRIM26, SCN5A, PDE4B, ULBP1, IHH, EMC7,
DHDH, SPATA17, TEKT3, IMPA2, CCDC180, SAT2, FAM43A, CASKIN2, B4GALT4, TUBB4A, MLLT6, OSR2, TCF7, PPM1A, AGO1, TEX48, VAPA, ANKRD31, AMDHD2, LIN7C, ANKRD16, FMO5, F12, CKLF, PRKCQ,
SOX6, TOMM40, CYB561A3, MYBL2, STAT3, KCNK5, SPTY2D1, PNKP, IKZF5, ENPP2, PIAS1, NHS, TRIM36, CFAP410, SLC35D4, PGLS, VASH2, KRT19, IFITM2, SAXO6, UTP20, MOB3A

Transcription factor: SMAD4 (SMAD family member 4)
